PRKCE
Homo sapiens, Harmonizome dataset Pathway Commons Protein-Protein Interactions

protein kinase C, epsilon. Protein kinase C (PKC) is a family of serine- and threonine-specific protein kinases that can be activated by calcium and the second messenger diacylglycerol. PKC family members phosphorylate a wide variety of protein targets and are known to be involved in diverse cellular signaling pathways. PKC family members also serve as major receptors for phorbol esters, a class of tumor promoters. Each member of the PKC family has a specific expression profile and is believed to play a distinct role in cells. The protein encoded by this gene is one of the PKC family members. This kinase has been shown to be involved in many different cellular functions, such as neuron channel activation, apoptosis, cardioprotection from ischemia, heat shock response, as well as insulin exocytosis. Knockout studies in mice suggest that this kinase is important for lipopolysaccharide (LPS)-mediated signaling in activated macrophages and may also play a role in controlling anxiety-like behavior. [provided by RefSeq, Jul 2008] (NCBI Entrez Gene Database, 5581)

Link: http://www.ncbi.nlm.nih.gov/gene/5581
Set type: interacting protein
Association: protein-protein associations from low-throughput or high-throughput protein-protein interaction data
Measurement: association by data aggregation

Genes (200):
MAPK3, GAD1, SPHK1, MARK2, BAD, UGT1A7, SHC1, ITGB2, PIK3C3, PIK3C2A, RASA4B, ACTA1, CRADD, KRT8, PEBP1, MAPK14, NFATC2, SRC, CHRM5, RAB11A, MYH2, GSK3B, GNAI2, TICAM2, RASA4,
STAT4, KEAP1, ADCY5, BRAF, PECAM1, YWHAZ, KIR3DL1, GJA1, ERBB2, PEBP4, CACNA1E, PIK3R5, CACNB2, PDLIM5, GRIN2C, ACTC1, SNCA, GNA12, FYN, ADAP1, GAB3, BCAR1, NREP, PPP1R14A, GRIN1,
RACK1, DSP, HK2, BTK, ELAVL1, FGFR1, SOS1, SPHK2, PLCG2, COPB2, TP53, MYH9, PRKD2, NFATC1, MET, IKBKB, GRIN3A, JAK3, ADCY6, PIK3CA, PLCG1, CHUK, ADAM17, CACNA1A, ARAF,
ERBB4, AFAP1, RIPK1, PRKD1, STAT2, RAF1, NFATC3, AKAP9, PIK3C2B, TBXA2R, STAT3, SHC3, HNF4A, DAB2IP, NF1, STAT6, RPS6KA2, GRIN2D, ITPR3, GRAP, GAD2, IKBKG, H1-1, LCK, RELA,
SHC2, PLD2, KRT18, GRIN2B, CACNB4, CRK, PDPK1, ATF2, CHRM4, STAT5A, TIAM1, PKM, GAB2, TNNI3, CFTR, STAT5B, CACNB3, CHRM2, PAK2, KRT1, ADCY4, MAPT, ADCY9, EGFR, OCLN,
FRS2, ADCY8, IL2RG, ITGB5, CHAT, SOS2, TRPV1, STAT1, PTK2B, GAB1, ADCY2, MAPK11, IBTK, HSP90AA1, SLC25A4, CACNB1, PIK3CG, FGFR2, IL2, FGFR4, MAP4K4, OPRD1, ITGB1, KRAS, TRAF2,
SLC6A2, NFKBIA, CREB1, FGFR3, PIK3CB, SDC4, GNAZ, RASA2, CNN1, IL2RA, PLA2G4A, RASA1, NUMB, SLC4A3, KAT5, IQGAP1, PIK3CD, RASAL2, IGF1, MAPK1, GNA13, HSP90AB1, GRIN2A, IL2RB, CABIN1,
CHRM1, HRAS, CACNA1B, CHRM3, ITPR2, RASGRP3, CTNND1, VDAC1, NFKB1, TRADD, ADCY1, ERBB3, ITPR1, JAK1, ADCY7, PRKCA, COPB1, ADCY3, PLD1, BAX, RPS6KB2, PAK4, GRM5, PTPN6, UBC
